Organism: Homo sapiens
Source: GeneSigDB
Tissue: Pancreas
Study organism: Human
Platform: Affymetrix SNP chips
Source paper: PMID 17952125, Table1b1

Genes (19):
- BCL2 (BCL2 apoptosis regulator)
- CDKN2A (cyclin dependent kinase inhibitor 2A)
- CDKN2B (cyclin dependent kinase inhibitor 2B)
- CYB5A (cytochrome b5 type A)
- DCC (DCC netrin 1 receptor)
- DMRTA1 (DMRT like family A1)
- FBXO15 (F-box protein 15)
- KDSR (3-ketodihydrosphingosine reductase)
- MAP2K4 (mitogen-activated protein kinase kinase 4)
- MTAP (methylthioadenosine phosphorylase)
- PHLPP1 (PH domain and leucine rich repeat protein phosphatase 1)
- RELCH (RAB11 binding and LisH domain, coiled-coil and HEAT repeat containing)
- RUNX3 (RUNX family transcription factor 3)
- SMAD4 (SMAD family member 4)
- TIMM21 (translocase of inner mitochondrial membrane 21)
- TNFRSF11A (TNF receptor superfamily member 11a)
- TP53 (tumor protein p53)
- VPS4B (vacuolar protein sorting 4 homolog B)
- Y_RNA

Signature: Pancreas_Harada08_30genes
Table 1b. Frequent decreased gene copy numbers identified by SNP arrays  Abbreviations: DCN  DNA copy number. The complete list of copy numbers in all the genes across the entire genome is available in Supplementary Table 2. d Total number of regions in which a gene copy number was decreased. e The number of cases in which hemizygous deletion (DCN=1) was observed. f The number of cases in which homozygous deletion (DCN=0) was observed.
